# Pediatric multiple sclerosis

Organism: Homo sapiens
Source: Enrichr library Rare Diseases AutoRIF Gene Lists
Set type: genes associated with a disease
Resource: https://amp.pharm.mssm.edu/geneshot/

Genes (135):
- ABR (ABR activator of RhoGEF and GTPase)
- AIF1 (allograft inflammatory factor 1)
- ANG (angiogenin)
- APC (APC regulator of Wnt signaling pathway)
- APCS (amyloid P component, serum)
- APOE (apolipoprotein E)
- AQP4 (aquaporin 4)
- ASL (argininosuccinate lyase)
- ATM (ATM serine/threonine kinase)
- BAD (BCL2 associated agonist of cell death)
- BAX (BCL2 associated X, apoptosis regulator)
- BDNF (brain derived neurotrophic factor)
- C3 (complement C3)
- C9orf72 (C9orf72-SMCR8 complex subunit)
- CA1 (carbonic anhydrase 1)
- CA3 (carbonic anhydrase 3)
- CASP3 (caspase 3)
- CAST (calpastatin)
- CCL2 (C-C motif chemokine ligand 2)
- CCR5 (C-C motif chemokine receptor 5)
- CCR7 (C-C motif chemokine receptor 7)
- CD14 (CD14 molecule)
- CD28 (CD28 molecule)
- CD4 (CD4 molecule)
- CD40 (CD40 molecule)
- CD44 (CD44 molecule (IN blood group))
- CD6 (CD6 molecule)
- CD68 (CD68 molecule)
- CDC42 (cell division cycle 42)
- CHI3L1 (chitinase 3 like 1)
- COIL (coilin)
- CRP (C-reactive protein)
- CRTC2 (CREB regulated transcription coactivator 2)
- CTLA4 (cytotoxic T-lymphocyte associated protein 4)
- CXCL10 (C-X-C motif chemokine ligand 10)
- CXCR2 (C-X-C motif chemokine receptor 2)
- CXCR3 (C-X-C motif chemokine receptor 3)
- CXCR4 (C-X-C motif chemokine receptor 4)
- DEPTOR (DEP domain containing MTOR interacting protein)
- DMD (dystrophin)
- DR1 (down-regulator of transcription 1)
- EFS (embryonal Fyn-associated substrate)
- EMD (emerin)
- FAS (Fas cell surface death receptor)
- FOXP3 (forkhead box P3)
- GAN (gigaxonin)
- GATA3 (GATA binding protein 3)
- GFAP (glial fibrillary acidic protein)
- GLA (galactosidase alpha)
- HEBP1 (heme binding protein 1)
- HES1 (hes family bHLH transcription factor 1)
- HLA-A (major histocompatibility complex, class I, A)
- HLA-DQB1 (major histocompatibility complex, class II, DQ beta 1)
- HLA-DRB1 (major histocompatibility complex, class II, DR beta 1)
- HMOX1 (heme oxygenase 1)
- HP (haptoglobin)
- ICAM1 (intercellular adhesion molecule 1)
- IFNG (interferon gamma)
- IGF1R (insulin like growth factor 1 receptor)
- IGFBP3 (insulin like growth factor binding protein 3)
- IL10 (interleukin 10)
- IL17A (interleukin 17A)
- IL17C (interleukin 17C)
- IL2 (interleukin 2)
- IL27 (interleukin 27)
- ITGA4 (integrin subunit alpha 4)
- KCNJ10 (potassium inwardly rectifying channel subfamily J member 10)
- KEAP1 (kelch like ECH associated protein 1)
- KIT (KIT proto-oncogene, receptor tyrosine kinase)
- KLF4 (KLF transcription factor 4)
- KY (kyphoscoliosis peptidase)
- LAMB2 (laminin subunit beta 2)
- LGI1 (leucine rich glioma inactivated 1)
- LOX (lysyl oxidase)
- MALL (mal, T cell differentiation protein like)
- MARCO (macrophage receptor with collagenous structure)
- MARS1 (methionyl-tRNA synthetase 1)
- MBP (myelin basic protein)
- MECP2 (methyl-CpG binding protein 2)
- MEFV (MEFV innate immunity regulator, pyrin)
- MKI67 (marker of proliferation Ki-67)
- MOG (myelin oligodendrocyte glycoprotein)
- MPO (myeloperoxidase)
- MSC (musculin)
- MSN (moesin)
- MTOR (mechanistic target of rapamycin kinase)
- MYC (MYC proto-oncogene, bHLH transcription factor)
- MYCN (MYCN proto-oncogene, bHLH transcription factor)
- NF1 (neurofibromin 1)
- NF2 (NF2, moesin-ezrin-radixin like (MERLIN) tumor suppressor)
- NFE2L2 (NFE2 like bZIP transcription factor 2)
- NLRP12 (NLR family pyrin domain containing 12)
- NLRP3 (NLR family pyrin domain containing 3)
- NOS2 (nitric oxide synthase 2)
- NSF (N-ethylmaleimide sensitive factor, vesicle fusing ATPase)
- OLIG2 (oligodendrocyte transcription factor 2)
- OPTN (optineurin)
- PDC (phosducin)
- PKD1 (polycystin 1, transient receptor potential channel interacting)
- PKD2 (polycystin 2, transient receptor potential cation channel)
- PKHD1 (PKHD1 ciliary IPT domain containing fibrocystin/polyductin)
- PML (PML nuclear body scaffold)
- POLE (DNA polymerase epsilon, catalytic subunit)
- POLG (DNA polymerase gamma, catalytic subunit)
- POMC (proopiomelanocortin)
- PRKN (parkin RBR E3 ubiquitin protein ligase)
- PRL (prolactin)
- PTEN (phosphatase and tensin homolog)
- PTGS2 (prostaglandin-endoperoxide synthase 2)
- REN (renin)
- RHEB (Ras homolog, mTORC1 binding)
- RHO (rhodopsin)
- RHOA (ras homolog family member A)
- SGK1 (serum/glucocorticoid regulated kinase 1)
- SMPD1 (sphingomyelin phosphodiesterase 1)
- SOD1 (superoxide dismutase 1)
- SOX10 (SRY-box transcription factor 10)
- SOX2 (SRY-box transcription factor 2)
- STAT1 (signal transducer and activator of transcription 1)
- STAT3 (signal transducer and activator of transcription 3)
- STAT6 (signal transducer and activator of transcription 6)
- TBX21 (T-box transcription factor 21)
- TCF4 (transcription factor 4)
- TCF7L2 (transcription factor 7 like 2)
- TF (transferrin)
- TGFB1 (transforming growth factor beta 1)
- TLR2 (toll like receptor 2)
- TLR4 (toll like receptor 4)
- TNF (tumor necrosis factor)
- TNFRSF1A (TNF receptor superfamily member 1A)
- TP53 (tumor protein p53)
- TSC1 (TSC complex subunit 1)
- TSC2 (TSC complex subunit 2)
- UBC (ubiquitin C)
- VDR (vitamin D receptor)
